Organism: Mus musculus
Source: miEAA, GO Annotations indirect mature

microRNAs (3):
mmu-miR-150-5p, mmu-miR-654-3p, mmu-miR-9-5p

microRNA set: C-X-C motif chemokine 12 receptor activity (GO:0038147)
